Organism: Homo sapiens
Source: Gene Ontology annotations
Aspect: biological process
Evidence codes: IGI genetic interaction

Genes annotated directly (3):
- NEUROG1 (neurogenin 1): involved in, IGI with TIFAB, DCANP1 PMID:23419067
- DCANP1 (dendritic cell associated nuclear protein 1): involved in, IGI with TIFAB, NEUROG1 PMID:23419067
- TIFAB (TIFA inhibitor): involved in, IGI with DCANP1, NEUROG1 PMID:23419067

GO term: hard palate morphogenesis
The developmental process by which a hard palate is generated and organized.
Identifier: GO:1905748
Synonyms: palatum durum morphogenesis
Parent terms: is a anatomical structure morphogenesis
